Organism: Mus musculus
Source: Enrichr library Allen Brain Atlas
Set type: genes expressed above or below the brain average in a brain structure
Resource: http://www.brain-map.org/

Up-regulated or higher (301):
4833439L19Rik, Abcb11, Abcc12, Abcd1, Acvr1b, Adam33, Adgrl1, Adrb1, ADSS, Afap1l1, Aimp1, Akap6, Aldh3b1, Alg10, Alox15, Ankrd11, Ankrd7, Arfgef1, Asap2, Ash1l, Atl1, Bbs10, Bbs5, Borcs8, Bub1b,
C11ORF52, C17ORF70, C19ORF68, C5ORF49, Cacnb4, Calcrl, Camk1, Cask, Cby1, Ccdc124, Ccl1, Cdh10, Cdh12, Cdk12, Cdk13, Cdk4, Cdkn1a, Cdyl2, Cenpb, Chrna2, Chsy3, Clcf1, Cnga1, Col12a1, Creg2,
Crnkl1, Ctbs, Cyfip2, Dact1, Dact2, Dcun1d5, Dennd5b, Dhdds, Dnase1l3, Dnmbp, Dnttip1, Doc2a, Dpys, Dtnbp1, Dusp23, Dusp3, Dusp7, Dyrk1a, Ecd, Egr4, Entpd1, Ephb6, Epn2, Esco1, Ezh1,
Fastkd2, Fbln2, Fbxl2, Fbxw2, Fgf12, Fhod3, Fis1, FLJ22184, Fndc7, Foxred2, Frat1, Ftsj3, Fubp3, Fxyd5, Gabrr2, Gadl1, Gdf5, Gfra2, Gipc1, Gli3, Gmpr, Gngt1, Gngt2, Gp1bb, Gpr82,
Grm3, Gstm3, Herc4, Hgs, Hip1r, Hivep1, Hnmt, Hrh1, Hs3st2, Hspa4, Htr2a, Ift54, Ift74, Igsf9b, Il1rn, Imp4, Inppl1, Itgav, Kcnb2, Kcnk2, KIAA1244, KIAA1462, KIAA1549L, Klk9, Krtap15-1,
Lactb2, Leng9, Lmln, Lpcat2, Lrp1, Ltbr, Ly9, Map3k10, Mapkbp1, Marchf5, Mars1, Mbd4, Mbd5, Mbip, Med11, Mefv, Melk, Mettl27, Mfn2, Mob1a, Mphosph9, Mras, Msl3, Msx2, Myl4,
Naa25, Nanos1, Ndst1, Ndufc2, Neil2, Neu1, Neurog3, Nhp2, Nmb, Nphp1, Ogfod2, Or10v1, Or2t6, OR7C1, Osbpl3, Pak5, Pamr1, Pcdha4, Pdlim7, Pemt, Per1, Phrf1, Pik3r1, Pak1, Plcg1,
Plpp7, Pnrc1, Pon3, Pot1a, Ppfia3, Ppme1, Prdm1, Prickle1, Prom1, Prss27, Psmb6, Psmd1, Ptges, Ptn, Ptpn23, Pum1, Rab11fip4, Rab33a, Rad17, Ralbp1, Rapgef1, Rbbp9, Rbm18, Reg4, Rer1,
Rexo1, Rfc2, Rgs20, Rint1, Sag, Rnf8, Rock2, Rpl7l1, Rps18, Rspo1, S100a6, S1pr3, Sack1b, Sart1, Satb2, Scube1, Sdhaf2, Secisbp2l, Sel1l, Selp, Sephs1, Sft2d1, Sgtb, Sirt4, Slc13a5,
Slc1a2, Slc22a1, Slc2a6, Slc30a5, Slc35f2, Slc5a8, Slc9a9, Slfn5, Slpi, Smpd1, Snupn, Snw1, Snx13, Sorcs3, Sox8, Spata16, Spns3, Spred3, Srebf2, Srr, St6gal2, Strbp, Stx11, Susd5, Syt6,
Sytl2, Tada3, Taf15, TAS2R10, Tbc1d23, Tbpl1, Tbrg1, Tjp1, Tmed9, Tmem14a, Tmem196, Tmem40, Tmem63c, Tnfaip3, Tnnc1, Tnpo2, Tpd52, Trak2, Trim21, Trpm1, Trpv2, Tspan14, TSSK1B, Ttc7, Tyrobp,
Ube2e1, Ubqln4, Ubxn6, Usp12, Usp14, Usp32, Vapa, Vgll2, Vipr2, Vmp1, VN1R4, Vps37a, Vsig2, Wdr4, Wnt10a, Wwc1, Wwox, Yipf1, Zdhhc2, Zfp287, Zfp661, Zfp771, Zfyve1, Zfyve21, ZNF43,
ZNF839

Down-regulated or lower (300):
A2m, Aadac, ACSM2A, Adam28, Adamtsl4, Aebp1, Agmat, AIM1, Ak8, Aknad1, Aktip, Aldoc, Amigo2, Ampd2, Anapc4, Apcs, Apeh, Arfip1, Arhgef40, As3mt, Asgr1, Tat, Atp13a4, Atp4a, Aup1,
Bcs1l, Blmh, Bloc1s1, Bmp15, Btd, C12ORF66, C14ORF37, C17ORF53, C1ORF35, C1ql2, C2cd2, C4ORF50, C9ORF117, Ca9, Cachd1, Carmil3, Casq1, Castor1, Ccdc137, Ccdc146, Ccdc54, Ccdc63, Ccdc78, Ccl24, Ccne2,
Ccs, Cdh23, Cdhr2, Cenpq, Cep72, Cgnl1, Chchd4, Chlsn, Ciao1, Cideb, Ciita, Clic6, Cnga2, Commd5, Commd8, Cox18, Csnk1g3, Cstb, Cxcl10, Cyp26a1, Cyp26b1, Cysltr1, Dcdc5, Dcxr, Ddb2,
Dennd1b, Dip2c, Dmc1, Dnai7, Dpm3, Dpy19l4, Dscam, Ears2, Ece2, Edaradd, Efcab9, Efemp2, Efhd1, Ephx3, Esyt1, Ets1, Exoc4, F3, Fbln1, Fbn1, Fbxl18, Fnta, Foxo4, Fshb, Fxyd1,
Gabrq, Galm, Galnt1, Galr1, Gc, Gbp4, Glo1, Gnpnat1, Gpc3, Gphn, Gpr108, Grb10, Ppox, Hopx, Hoxd8, Hpn, Htr2c, Igsf10, Il16, Il1r1, Impg1, Irag1, Isoc1, Itgb1bp1, Jam2,
Jpt2, Jund, Katna1, Kcne2, Kcnj16, KIAA1751, KIAA2022, Krt27, Lamtor2, Lat, Lax1, Ldlr, Lgals8, Lias, Limk1, LOC100130301, Lpp, Ltbp3, Ly75, Lyrm1, Magee2, Gck, Mapk1ip1l, Med27, Megf11,
Mepe, Mex3a, Mgp, Mitd1, Mmp27, Mphosph6, Mrpl35, Mrps35, Myadml2, Naga, Nat1, Nat8, Ncr1, Ndufs8, Nfkbie, Nipsnap3a, Nle1, Nop16, Nop53, Nr2e3, Nts, Nuak2, Nup43, Nutf2, Olfml1,
Optn, Or13d1, Or1n2, Or51a7, Or52j3, Orc3, Padi6, Pappa2, Patl2, Pcbd2, Pcdha2, Pde6c, Pepd, Pgm3, Phf20, Pjvk, Pkd2l1, Pkhd1, Pla2g7, Plaat3, Plekhg2, Pnck, Pnpla2, Pou2af1, Pou2af3,
Pou2f1, Prelp, Prlr, Prmt7, Prss42, Prss58, Ptafr, Ptpn18, Ptprcap, Pycr3, Qprt, Rab27a, Rab3il1, Rabl2, Rassf6, Rbpms2, Rcan3, Rcl1, Rd3, Rec8, Rhod, Riok1, Rnf115, Rnh1, Rpp40,
Rprd2, Rps24, Rsu1, Rtel1, Rxrb, Sdsl, Sft2d2, Shh, Slamf6, Slc11a2, Slc17a6, Slc23a1, Slc25a20, Slc29a1, Slc43a1, Slc6a9, Sncg, Snx22, Spag6, Sparc, Spint2, Srgap1, Stard10, Stat5a, Stx18,
Suox, Susd3, Sypl2, Tacr3, TAS2R4, TAS2R60, Tbrg4, Tekt4, Tespa1, Tlr3, Tmcc2, Tmem117, Tmem190, Tmem219, Tmem37, Tmem63a, Tmem95, Tmprss11d, Tns2, Tppp3, Tram1l1, Trpm3, Tshz2, Tspan6, Ttc21a,
Ttyh2, Txlna, Ube2f, Ucp3, Unc5cl, Vash2, Vav1, Vma22, Vpreb3, Blm, Washc4, Wnt2b, Xkr9, Yars1, Yipf2, Yipf3, Zbbx, Zcwpw2, Zfhx3, Zfp263, Zfp423, Zfp512, Zfp521, Znhit6, Zswim1

Set: Orbital area, ventrolateral part, layer 5
